# APEX1 (apurinic/apyrimidinic endodeoxyribonuclease 1)

Organism: Homo sapiens
Source: TFLink, small- and large-scale evidence

Targets (7):
CCL2 CD19 CYP11B2 NFKB1 PTH RELA SLC5A5
